# primary autosomal recessive microcephaly 7

Organism: Xenopus tropicalis
Source: Alliance of Genome Resources disease annotations
Evidence codes: IEA electronic annotation

A primary autosomal recessive microcephaly that has material basis in homozygous or compound heterozygous mutation in the STIL gene on chromosome 1p33.

Associated genes (1):
- stil (STIL, centriolar assembly protein): implicated via orthology, IEA based on STIL (Hsa)

Identifier: DOID:0070278
Synonyms: MCPH7; STIL-related condition
Parent terms: is a autosomal recessive primary microcephaly
